# Abnormal Platelet Physiology MP:0005464

Organism: Mus musculus
Source: Enrichr library MGI Mammalian Phenotype Level 4 2024
Set type: genes associated with a phenotype
Resource: http://www.informatics.jax.org/

Genes (53):
Abca1, Ache, Adam17, Adamts13, Agbl4, Ano6, Arhgef3, Bak1, Bcl2l1, Bloc1s6, Capn1, Cd47, Cd59a, Clec1b, Dtnbp1, Entpd1, F2rl2, Fads2, Fermt3, Gnaq, Gpx1, Hps4, Itga2, Itga2b, Itgb1,
Itgb3, Mink1, Nos2, Nt5e, P2ry12, Pdlim1, Pik3c2a, Pik3cb, Pik3cg, Pld1, Prkcq, Ptgs2, Ptpn9, Rasa3, Rasgrp2, Septin5, Slpi, St3gal4, Sult1e1, Svil, Tbxa2r, Tmem163, Tubb1, Vamp3, Vamp8,
Vasp, Vps33a, Vwf
